Rhizobium sp. M-11: curated Gene Ontology annotations
Source: UniProt-GOA
Evidence codes: ISS sequence or structural similarity

4-alpha-D-(1->4)-alpha-D-glucanotrehalose trehalohydrolase activity (molecular function, GO:0033942)
- treZ (Malto-oligosyltrehalose trehalohydrolase): enables, ISS
